Organism: Homo sapiens
Source: Enrichr library Virus-Host PPI P-HIPSTer 2020
Set type: human proteins that interact, or are predicted to interact, with a virus or viral protein
Resource: http://phipster.org/

Genes (9):
SRC, YWHAB, YWHAH, YWHAQ, YWHAZ, GRB2, YWHAG, YWHAE, SFN

Set: Marburg marburgvirus matrix protein (gene: VP40)
